nucleoside triphosphate adenylate kinase activity
Drosophila melanogaster, Gene Ontology annotations

Catalysis of the reaction: nucleoside triphosphate + AMP = nucleoside diphosphate + ADP.

Identifier: GO:0046899
Synonyms: nucleoside triphosphate-adenosine monophosphate transphosphorylase activity; nucleoside-triphosphate-adenylate kinase activity
Parent terms: is a phosphotransferase activity, phosphate group as acceptor; is a nucleobase-containing compound kinase activity
Aspect: molecular function
Evidence codes: EXP inferred from experiment; IBA biological aspect of ancestor; IEA electronic annotation

Genes annotated directly (1):
- Ak3 (Adenylate kinase 3): enables, EXP PMID:19416704; IEA; IBA
